Organism: Rattus norvegicus
Source: Reactome, Enrichment Map gene sets
Note: members projected from human orthologs

Genes (33):
Abi1 Rac1 Nckap1l Arpc4 Baiap2 Wasf3 Actb Nckap1 Arpc1a Cdc42 Grb2 Actr3 Cyfip1 Btk Arpc3 Nckipsd Nck1 Wasf1 Abi2 Mapk1 Cyfip2 Wipf1 Actg1 Wasf2 Arpc2
Arpc1b Ptk2 Actr2 Mapk3 Brk1 Wipf3 Abl1 Arpc5

Pathway: RHO GTPases Activate WASPs and WAVEs
Identifier: 10186115
